Curated Gene Ontology annotations of one organism
Evidence codes: ISS sequence or structural similarity

mitochondrial inner membrane (cellular component, GO:0005743)
- MT-CYB (Cytochrome b): located in, ISS

Organism: Tursiops aduncus
